Cppa
Caenorhabditis elegans, Alliance of Genome Resources curated wild-type expression

embryonic cell

Identifier: WBbt:0006168
Parent terms: is a embryonic cell

Genes expressed here (3):
- hlh-2 (Helix-loop-helix protein hlh-2): (Nematoda Life Stage, immunohistochemistry) PMID:9187144
- pal-1 (Homeobox protein pal-1): (Nematoda Life Stage, immunohistochemistry) PMID:11133155
- hlh-1 (Myoblast determination protein 1 homolog): (Nematoda Life Stage, immunohistochemistry) PMID:2175254; (Nematoda Life Stage, in situ reporter) PMID:18587405
